GO term: base-excision repair
Species: Candida tropicalis MYA-3404
Database: Gene Ontology annotations
Description: In base excision repair, an altered base is removed by a DNA glycosylase enzyme, followed by excision of the resulting sugar phosphate. The small gap left in the DNA helix is filled in by the sequential action of DNA polymerase and DNA ligase.
Identifier: GO:0006284
Synonyms: BER
Parent terms: is a DNA repair
Aspect: biological process
Evidence codes: IEA electronic annotation

Genes annotated directly: acts upstream of or within, IEA (5):
- CTRG_01837 (DNA-3-methyladenine glycosylase II)
- CTRG_02224 (uracil-DNA glycosylase)
- FPG1 (Fpg1p)
- NTG1 (bifunctional N-glycosylase/AP lyase)
- OGG1 (8-oxoguanine glycosylase)
